Organism: Homo sapiens
Source: Harmonizome dataset GeneRIF Biological Term Annotations
Set type: biological term
Association: gene-biological term associations from literature-supported statements describing functions of genes
Measurement: association by literature curation

Genes (209):
SLC16A1 FOXM1 CCND2 NTRK1 APC ITGB1 KIF14 VEGFA TNFRSF10A SLIT2 GRPR NOTCH1 FGF6 TERT NT5E FUT4 MDM2 SIRT1 ITGA9 BMP7 GLI1 EPHB2 DAG1 MXI1 BRCA1
GFI1B KCTD21 SPARC MET CD164 SOX4 PLK1 FOXG1 CDKN2A STAT3 CTNNB1 MGMT S100A4 GRK6 PID1 THBS1 NOS2 HUWE1 DAB2IP JAG2 LDHB USP9X HES1 CRABP2 CREBBP
EEF1D SHH OTX2 BAX AHR GSK3B MIR224 MIR124-1 KDM1A MIR199B KCTD6 MYC WEE1 DLL1 SCG5 EZR FGFR2 KIF1B SUFU ADAM8 JAG1 KCNK9 MMP9 PTK2B BMI1
CCM2 SSTR2 ERBB2 MAPK1 NGFR TNC HGF NFKB1 KCTD11 GSTM1 PPM1D MCM2 BDNF CDK6 BCL2 TGFB1 NBN SPINT2 EZH2 MYCN RPL30 PROM1 COL1A2 CREBZF PDGFB
ALK ISG15 NTRK3 BIRC5 WNT1 TNFSF10 CTNNBIP1 CXCR4 HIC1 FRZB AQP4 CIC RPS20 WNT5A ZNF521 ROR2 NEWENTRY MIR218-2 FOXO1 AMH MIR383 BTG2 AQP1 DKK1 MIR218-1
KCNK3 HHIP STK25 CASP8 PDE4A ROBO1 MIR34A HAND1 PAX2 NUDT6 KLF4 PTPN11 EPHX1 AURKA CDKN2C PDGFC NEO1 MSI1 BRD4 SH3GL1 GFI1 KHDRBS3 POU5F1 KDM6A HMGA1
NTN1 CCND1 TBK1 WT1 YAP1 RB1 TP53 MIR9-1 STMN1 SOX2 FGFR3 MKI67 PTEN LASP1 PIK3CA SFRP1 TP73 GLI3 MIR17HG IL17A RASSF1 ID3 MIR219A1 MIR23B PTCH1
PCGF2 NEURL1 PTGDS WNT3 GADD45A PLAU MIR148A MXD3 INHBB EGFR REST PTK2 SGK1 PRDX3 HPSE PCDH10 MCM3 AXIN1 ASPM SNAI1 PDGFRA FSTL5 MCM7 ERBB4 SMAD3
SFRP2 NTF3 PLAUR JUP GSTT1 MSI2 HIF1A CCNB1 MYOD1

Gene set: medulloblastoma
A malignant neoplasm that may be classified either as a glioma or as a primitive neuroectodermal tumor of childhood (see NEUROECTODERMAL TUMOR, PRIMITIVE). The tumor occurs most frequently in the first decade of life with the most typical location being the cerebellar vermis. Histologic features include a high degree of cellularity, frequent mitotic figures, and a tendency for the cells to organize into sheets or form rosettes. Medulloblastoma have a high propensity to spread throughout the craniospinal intradural axis. (From DeVita et al., Cancer: Principles and Practice of Oncology, 5th ed, pp2060-1). A malignant, invasive embryonal neoplasm arising from the cerebellum. It occurs predominantly in children and has the tendency to metastasize via the cerebrospinal fluid pathways. Signs and symptoms include truncal ataxia, disturbed gait, lethargy, headache, and vomiting. There are four histologic variants: classic medulloblastoma, desmoplastic medulloblastoma, large cell medulloblastoma, and medulloblastoma with extensive nodularity and advanced neuronal differentiation. (from NCI Thesuarus) (Experimental Factor Ontology, EFO_0002939)
